Organism: Homo sapiens
Source: miEAA, miRTarBase mature

microRNAs (93):
- hsa-miR-1225-3p
- hsa-miR-1233-5p
- hsa-miR-1238-5p
- hsa-miR-124-5p
- hsa-miR-1245b-3p
- hsa-miR-1260a
- hsa-miR-1260b
- hsa-miR-1292-5p
- hsa-miR-130a-5p
- hsa-miR-142-3p
- hsa-miR-148a-3p
- hsa-miR-148b-3p
- hsa-miR-152-3p
- hsa-miR-15a-5p
- hsa-miR-15b-5p
- hsa-miR-16-5p
- hsa-miR-188-3p
- hsa-miR-191-5p
- hsa-miR-195-5p
- hsa-miR-203a-3p
- hsa-miR-23a-3p
- hsa-miR-23b-3p
- hsa-miR-23c
- hsa-miR-30b-5p
- hsa-miR-3147
- hsa-miR-3149
- hsa-miR-3154
- hsa-miR-3156-3p
- hsa-miR-34a-5p
- hsa-miR-34c-5p
- hsa-miR-3606-3p
- hsa-miR-3650
- hsa-miR-3915
- hsa-miR-3928-3p
- hsa-miR-3943
- hsa-miR-410-3p
- hsa-miR-421
- hsa-miR-424-5p
- hsa-miR-4255
- hsa-miR-4265
- hsa-miR-4296
- hsa-miR-4300
- hsa-miR-4322
- hsa-miR-4330
- hsa-miR-4425
- hsa-miR-4436b-3p
- hsa-miR-4471
- hsa-miR-449a
- hsa-miR-449b-5p
- hsa-miR-450a-1-3p
- hsa-miR-4632-5p
- hsa-miR-4648
- hsa-miR-4654
- hsa-miR-4699-5p
- hsa-miR-4705
- hsa-miR-4757-5p
- hsa-miR-4761-3p
- hsa-miR-4769-5p
- hsa-miR-497-5p
- hsa-miR-505-3p
- hsa-miR-513a-3p
- hsa-miR-513c-3p
- hsa-miR-520g-3p
- hsa-miR-520h
- hsa-miR-545-3p
- hsa-miR-5584-5p
- hsa-miR-5591-5p
- hsa-miR-568
- hsa-miR-576-5p
- hsa-miR-6090
- hsa-miR-6134
- hsa-miR-662
- hsa-miR-6726-5p
- hsa-miR-6728-3p
- hsa-miR-6735-5p
- hsa-miR-6744-3p
- hsa-miR-6759-5p
- hsa-miR-6778-5p
- hsa-miR-6792-5p
- hsa-miR-6796-5p
- hsa-miR-6815-5p
- hsa-miR-6827-5p
- hsa-miR-6838-5p
- hsa-miR-6865-5p
- hsa-miR-6878-3p
- hsa-miR-6879-5p
- hsa-miR-7159-5p
- hsa-miR-7515
- hsa-miR-7843-5p
- hsa-miR-7846-3p
- hsa-miR-7854-3p
- hsa-miR-8059
- hsa-miR-920

microRNA set: MCFD2
